negative regulation of lymphocyte differentiation
Homo sapiens, Harmonizome dataset GO Biological Process Annotations 2025

Any process that stops, prevents, or reduces the frequency, rate or extent of lymphocyte differentiation. (Gene Ontology, GO_0045620)

Link: http://amigo.geneontology.org/amigo/term/GO:0045620
Set type: biological process
Association: gene-biological process associations from curated gene annotations
Measurement: association by literature curation

Genes (7):
IFNA2, SFRP1, IFNL1, ID2, INHA, IFNB1, INHBA
